PCNX1 (Homo sapiens): relations recorded in MSigDB transcription factor motif sets

PCNX1 has its expression controlled by FOXO4; LEF1; LHX3; MEF2A; PAX2; REPIN1; VSX1.